# 5-Methoxycarbonylamino-N-acetyltryptamine

Organism: Homo sapiens
Source: DSigDB
Evidence: PubChem bioassay activity

Targets (1):
- CYP1A2 (cytochrome P450 family 1 subfamily A member 2)
